Organism: Mus musculus
Source: Gene Ontology annotations
Aspect: biological process
Further genes annotated only to more specific terms: 980
Evidence codes: IBA biological aspect of ancestor; IDA direct assay; IEA electronic annotation; IGI genetic interaction; IMP mutant phenotype; ISO sequence orthology; ISS sequence or structural similarity; NAS non-traceable author statement; TAS traceable author statement

Genes annotated directly (87):
- Lep (leptin): acts upstream of or within, IMP PMID:12815040 | involved in, IBA
- Hacl1 (2-hydroxyacyl-CoA lyase 1): acts upstream of or within, IDA PMID:11171065
- Fabp5 (fatty acid binding protein 5, epidermal): acts upstream of or within, IMP PMID:12540600
- Hps6 (HPS6, biogenesis of lysosomal organelles complex 2 subunit 3): acts upstream of or within, IMP PMID:30710063
- Adh1 (alcohol dehydrogenase 1 (class I)): involved in, ISO; IEA
- Trpv1 (transient receptor potential cation channel, subfamily V, member 1): acts upstream of or within, IMP PMID:12161756
- Ldlr (low density lipoprotein receptor): acts upstream of or within, IGI with Apob PMID:11120757 | involved in, IEA
- Crkl (Crk like proto-oncogene, adaptor protein): acts upstream of or within, IGI with Crk PMID:29581031
- Inppl1 (inositol polyphosphate phosphatase-like 1): acts upstream of or within, IMP PMID:15654325
- Lamp3 (lysosomal-associated membrane protein 3): acts upstream of or within, IDA (occurs in liver; happens during response to fatty acid) PMID:29056532; IMP (occurs in lung) PMID:34161347; ISS (occurs in liver; happens during response to fatty acid) PMID:29056532
- Flvcr2 (feline leukemia virus subgroup C cellular receptor 2): acts upstream of or within, ISS PMID:39300060
- Lpin1 (lipin 1): acts upstream of or within, IMP PMID:14522948; IMP PMID:22337502; IMP PMID:2722772
- Bltp1: involved in, NAS PMID:16545529
- Angptl8 (angiopoietin-like 8): involved in, IMP PMID:22809513; TAS PMID:23150577; IMP PMID:24043787
- Star (steroidogenic acute regulatory protein): acts upstream of or within, IMP (occurs in steroid hormone secreting cell; occurs in testis) PMID:9326645; IMP (occurs in steroid hormone secreting cell; occurs in adrenal cortex) PMID:9326645; IMP (occurs in Leydig cell; occurs in testis) PMID:9326645
- Etnppl (ethanolamine phosphate phospholyase): acts upstream of or within, IMP PMID:39312446
- Mbtps1 (membrane-bound transcription factor peptidase, site 1): acts upstream of or within, IMP PMID:11717426
- Atp5f1b (ATP synthase F1 subunit beta): acts upstream of or within, IMP PMID:17612527
- Lrp10 (low-density lipoprotein receptor-related protein 10): acts upstream of or within, IDA PMID:11123907
- Mogat2 (monoacylglycerol O-acyltransferase 2): acts upstream of or within, IDA PMID:12576479 | involved in, IEA
- Atf2 (activating transcription factor 2): involved in, IMP PMID:21533046
- Il1rn (interleukin 1 receptor antagonist): acts upstream of or within, IMP PMID:12975454
- Dram1 (DNA-damage regulated autophagy modulator 1): acts upstream of or within, IDA (occurs in blood) PMID:32582984
- Atp5f1a (ATP synthase F1 subunit alpha): acts upstream of or within, IMP PMID:17612527
- Lipa (lipase A, lysosomal acid type): acts upstream of or within, IMP PMID:25147230; IMP PMID:28402950; IMP PMID:29599133; IMP PMID:31023823
- Tnxb (tenascin XB): acts upstream of or within, IMP PMID:15298681
- Slc16a1 (solute carrier family 16 (monocarboxylic acid transporters), member 1): involved in, IMP PMID:24367518
- Blvra (biliverdin reductase A): acts upstream of or within, IMP (occurs in liver) PMID:27738106
- Bloc1s6 (biogenesis of lysosomal organelles complex-1, subunit 6, pallidin): acts upstream of or within, IMP PMID:30710063
- Plagl2 (pleiomorphic adenoma gene-like 2): acts upstream of or within, IMP PMID:17983586
- Lpin2 (lipin 2): involved in, IDA PMID:17158099
- Nphp3 (nephronophthisis 3 (adolescent)): acts upstream of or within, IMP PMID:1385849
- Umod (uromodulin): acts upstream of or within, IMP PMID:28785050
- Alms1 (ALMS1, centrosome and basal body associated): acts upstream of or within, IMP PMID:16000322
- Scly (selenocysteine lyase): acts upstream of or within, IMP (occurs in liver) PMID:22890841
- Hps1 (HPS1, biogenesis of lysosomal organelles complex 3 subunit 1): acts upstream of or within, IMP PMID:30710063
- Fkrp (fukutin related protein): acts upstream of or within, IDA PMID:31296900
- Naa40 (N(alpha)-acetyltransferase 40, NatD catalytic subunit): acts upstream of or within, IMP PMID:22231784
- Ppard (peroxisome proliferator activator receptor delta): acts upstream of or within, IMP PMID:10866668; IMP PMID:16581799
- Errfi1 (ERBB receptor feedback inhibitor 1): acts upstream of or within, IMP PMID:22912762; IMP PMID:25486251; IMP PMID:28053990
- Awat2 (acyl-CoA wax alcohol acyltransferase 2): involved in, IBA; IEA
- Pmp22 (peripheral myelin protein 22): acts upstream of or within, IMP PMID:22337502
- Crk (Crk proto-oncogene, adaptor protein): acts upstream of or within, IGI with Crkl PMID:29581031
- Psap (prosaposin): acts upstream of or within, IDA PMID:14684827 | involved in, IEA; IBA
- Acox1 (acyl-Coenzyme A oxidase 1, palmitoyl): involved in, ISO
- Dio2 (deiodinase, iodothyronine, type II): acts upstream of or within, IMP PMID:29320745
- Mir423 (microRNA 423): acts upstream of or within, IDA PMID:28411267
- Fabp2 (fatty acid binding protein 2, intestinal): acts upstream of or within, IMP (occurs in enterocyte) PMID:21350192; IMP (occurs in stomach mucosa) PMID:23990461
- Gpr180 (G protein-coupled receptor 180): acts upstream of or within, IMP (occurs in liver) PMID:36726016; IMP (occurs in plasma) PMID:36726016; IMP PMID:37111058
- Mttp (microsomal triglyceride transfer protein): acts upstream of or within, IDA PMID:12072432; IGI with Fabp1 PMID:38417694
- Pck1 (phosphoenolpyruvate carboxykinase 1, cytosolic): acts upstream of or within, IMP PMID:11792850
- Gimap6 (GTPase, IMAP family member 6): acts upstream of or within, IMP PMID:35551368
- Apoe (apolipoprotein E): acts upstream of or within, IGI with Apob PMID:11120757
- Dgat2l6 (diacylglycerol O-acyltransferase 2-like 6): involved in, IBA; IEA
- Awat1 (acyl-CoA wax alcohol acyltransferase 1): involved in, IBA; IEA
- Gpx1 (glutathione peroxidase 1): acts upstream of or within, IMP PMID:10754271
- Wnt10b (WNT family member 10B): acts upstream of or within, IMP PMID:15673614
- Oma1 (OMA1 zinc metallopeptidase): involved in, IMP PMID:22433842
- Nkx1-1 (NK1 homeobox 1): acts upstream of or within, IMP PMID:21126319
- Cidea (cell death-inducing DNA fragmentation factor, alpha subunit-like effector A): acts upstream of or within, IMP PMID:12910269
- Scp2 (sterol carrier protein 2, liver): acts upstream of or within, IMP (occurs in serum) PMID:26116377; IGI with Fabp1 (occurs in liver) PMID:27940000; IGI with Fabp1 (occurs in liver) PMID:29307784
- Bbs1 (Bardet-Biedl syndrome 1): acts upstream of or within, IMP PMID:18032602
- Ppara (peroxisome proliferator activated receptor alpha): acts upstream of or within, TAS PMID:10377439; IMP (occurs in hepatocyte) PMID:36261001
- Kbtbd2 (kelch repeat and BTB (POZ) domain containing 2): acts upstream of or within positive effect, IMP PMID:27708159
- Inhba (inhibin beta-A): acts upstream of or within, IMP PMID:32274496; IMP PMID:32954300
- Pex5 (peroxisomal biogenesis factor 5): acts upstream of or within, IMP (occurs in Sertoli cell; occurs in seminiferous tubule) PMID:16484321
- Nr1h3 (nuclear receptor subfamily 1, group H, member 3): acts upstream of or within, IDA PMID:14739254 | involved in, IEA
- Apob (apolipoprotein B): acts upstream of or within, IGI with Apoe PMID:11120757; IGI with Ldlr PMID:11120757; IDA PMID:12072432; IMP PMID:15790761; 1 more
- Slc16a11 (solute carrier family 16 (monocarboxylic acid transporters), member 11): involved in, ISS; ISO
- Zmpste24 (zinc metallopeptidase, STE24): acts upstream of or within, IMP PMID:11923874
- Cd2ap (CD2-associated protein): acts upstream of or within, IDA PMID:29729186
- Scap (SREBF chaperone): acts upstream of or within, IMP PMID:22337502
- Ptpn11 (protein tyrosine phosphatase, non-receptor type 11): acts upstream of or within, IMP PMID:15520383
- Pm20d1 (peptidase M20 domain containing 1): involved in, IDA PMID:27374330; IBA; IEA; ISO
- Hsd17b1 (hydroxysteroid (17-beta) dehydrogenase 1): acts upstream of or within, IMP PMID:29180785
- Fabp1 (fatty acid binding protein 1, liver): acts upstream of or within, IMP (occurs in liver; has input branched-chain fatty acid) PMID:15692150; IMP (occurs in serum; has input phytanic acid; has input pristanic acid) PMID:15692150; IMP (occurs in liver; has input phytanic acid; has input pristanic acid) PMID:15692150; IMP (occurs in enterocyte) PMID:21350192; 8 more
- Akr1b7 (aldo-keto reductase family 1, member B7): acts upstream of or within, TAS PMID:14739254 | involved in, IEA
- Prlh (prolactin releasing hormone): acts upstream of or within, IMP PMID:19033670
- Mtln (mitoregulin): involved in, IMP PMID:30796188
- Nr1h2 (nuclear receptor subfamily 1, group H, member 2): acts upstream of or within, IDA PMID:14739254 | involved in, IEA
- Cnpy4 (canopy FGF signaling regulator 4): acts upstream of or within, IMP PMID:35504891
- Hnf4a (hepatic nuclear factor 4, alpha): acts upstream of or within, IMP PMID:16498401
- Gm16364 (predicted gene 16364): acts upstream of or within, IMP (occurs in liver) PMID:34750570
- Enpp6 (ectonucleotide pyrophosphatase/phosphodiesterase 6): involved in, ISS; IBA; IEA; ISO
- Acaca (acetyl-Coenzyme A carboxylase alpha): acts upstream of or within, IMP PMID:17210641
- Abhd5 (abhydrolase domain containing 5): acts upstream of or within, ISO PMID:15136565
- Apod (apolipoprotein D): involved in, ISS; IBA; IEA; ISO

Genes annotated directly: involved in, IEA (84):
Srd5a1, Plb1, Plch1, Plcb4, Gnpat, Tecrl, Plcz1, Tecr, Pnliprp2, Plcg2, Plcl2, Gdpd5, Pnpla2, Pla2g6, Plcxd3, Pla2g2e, Gpat2, Plcxd2, Lipo1, Plcd1, Acad8, Aacs, Plch2, Lipo2, Plcl1,
Gde1, Pctp, Ptgis, Akr1b8, Plcd3, Lipo3, Gpam, Pnpla8, Lipo4, Pla2g15, Degs1l, Plcb1, Gpcpd1, Pla2g1b, Plcb2, Fa2h, Pnpla3, Srd5a3, Lipi, Gdpd1, Apoc2, Pnpla6, Pla2g2f, Akr1b10, Srd5a2,
Pnliprp1, Plcd4, Pla1a, Scd3, Gdpd2, Nr1h5, Plin1, Pnpla7, Daglb, Pla2g10, Dagla, Mogat1, Gdpd4, Lipc, Liph, Pla2g5, Cyp4a12b, Pla2g2d, Degs2, Plcg1, Gdpd3, Scd4, Plcxd1, Lpl, Gm8978,
Cyp4a12a, Degs1, Cyp8b1, Dgat2, Plce1, Pnpla1, Plcb3, Lipg, Pnpla5

Genes annotated directly: involved in, IEA; IBA (9):
Fads1, Fads2, Fads2b, Fads3, Fads6, Lcat, Lipf, Psapl1, Sftpb

Genes annotated directly: involved in, IEA; ISO (7):
Ptges2 Pnlip Acsl4 Alox15 Alox8 Hmgcl Mgst3

Genes annotated directly: involved in, IBA (8):
- Abhd11 (abhydrolase domain containing 11)
- Fam135a (family with sequence similarity 135, member A)
- Lipn (lipase family member N)
- Abhd15 (abhydrolase domain containing 15)
- Fam135b (family with sequence similarity 135, member B)
- Tmem43 (transmembrane protein 43)
- Lipm (lipase family member M)
- Lipk (lipase family member K)

Genes annotated directly: involved in, ISS; IEA; ISO (5):
- Alox12 (arachidonate 12-lipoxygenase)
- Agmo (alkylglycerol monooxygenase)
- B4galt1 (UDP-Gal:betaGlcNAc beta 1,4- galactosyltransferase, polypeptide 1)
- Mgst2 (microsomal glutathione S-transferase 2)
- 1600014C10Rik (RIKEN cDNA 1600014C10 gene)

GO term: lipid metabolic process
The chemical reactions and pathways involving lipids, compounds soluble in an organic solvent but not, or sparingly, in an aqueous solvent. Includes fatty acids; neutral fats, other fatty-acid esters, and soaps; long-chain (fatty) alcohols and waxes; sphingoids and other long-chain bases; glycolipids, phospholipids and sphingolipids; and carotenes, polyprenols, sterols, terpenes and other isoprenoids.
Identifier: GO:0006629
Synonyms: lipid metabolism
Parent terms: is a primary metabolic process
Child terms with annotated genes: fatty acid metabolic process (374); neutral lipid metabolic process (119); phospholipid metabolic process (351); sphingolipid metabolic process (151); isoprenoid metabolic process (131); steroid metabolic process (270); lipid biosynthetic process (535); lipid catabolic process (280); lipid modification (172); ether lipid metabolic process (23); glycerolipid metabolic process (350); fatty acid derivative metabolic process (70); liposaccharide metabolic process (113)
